PMC7718276-41467 2020 19972 MOESM6 ESM.xlsx-RAS Pathway genes-AKT1 AKT1
Homo sapiens, Enrichr library Rummagene kinases

Study: PMC7718276
Set type: gene sets mined from supplementary tables of open-access papers
Resource: https://rummagene.com/

Genes (30):
AKT2, AKT3, ARAF, BRAF, EGFR, ERBB2, FGFR1, FGFR2, FGFR3, FOXO1, FOXO3, HRAS, KIT, KRAS, MAP2K1, MAP2K2, MAPK1, MAPK3, MET, MTOR, NF1, NRAS, PDGFRA, PDGFRB, PIK3CA,
PIK3R1, PIK3R2, PTEN, RAF1, SPRY2
